# Hemoglobin Zurich

Organism: Homo sapiens
Source: Enrichr library Rare Diseases AutoRIF ARCHS4 Predictions
Set type: genes associated with a disease
Resource: https://amp.pharm.mssm.edu/geneshot/

Genes (200):
ABCA7, ABTB1, AC018755.18, ADAM8, ADGRE3, ADGRE5, ADGRG3, ADIPOR1, AHSP, AKNA, ALOX5, ANK1, AP5B1, APBB1IP, APOBEC3A, APOBR, ARAP1, ARHGAP27, ARHGAP30, ARHGAP45, ARHGAP9, ARRB2, ATG16L2, BCL2L1, BCL6,
C10orf105, C11orf21, CCDC88B, CCR3, CD300LB, CDA, CEACAM3, CFP, CLDN9, CORO1A, CPPED1, CSF2RB, CSF3R, CTDSP1, CXCR1, CXCR2, CYP4F3, CYTH4, DEFA1B, DMTN, DOK3, DPEP2, DYSF, EFHD2, EHBP1L1,
EPB42, EVI2B, FAM157A, FAM53B, FBXO7, FCGR3B, FCN1, FFAR2, FGD3, FGR, FKBP8, FLOT2, FMNL1, FOXO4, FPR1, FPR2, FRAT1, FRAT2, GLT1D1, GMIP, GMPR, GNAI2, GPSM3, GRK2, GRK6,
GYPC, HBA1, HBA2, HBB, HBD, HBM, HBQ1, HCG27, HCK, HLA-E, HRH2, ICAM3, IFIT1B, IFITM2, IL17RA, ITM2B, JAML, LILRA1, LILRA2, LILRA6, LILRB3, LLNLF-173C4.2, LLNLF-176F2.1, LRCH4, LRP10,
LRRC25, LSP1, MAP3K3, MBOAT7, MED25, MIMS2, MLANA, MMP25, MNDA, MOB3A, MSRB1, MX2, MYO1F, NADK, NATD1, NBEAL2, NCF1, NCF1B, NCF1C, NCF2, NCF4, NFAM1, NFE2, NLRP12, NTNG2,
OCA2, OR2W3, OSBP2, OSCAR, P2RY13, PADI4, PGLYRP1, PHC2, PHOSPHO1, PIK3CD, PILRA, PLBD1, PLCB2, PMEL, PPP1R18, PRKCD, PRMT2IP, PROK2, PSTPIP1, PTAFR, R3HDM4, RANBP10, RARA, RASGRP4, RBM38,
RGS14, RHOG, RIN3, RIPOR2, RNF10, RP11-206L10.2, RP4-669L17.8, S1PR4, SECTM1, SELL, SELPLG, SHKBP1, SIGLEC14, SIGLEC5, SIPA1, SIRPB1, SIRPB2, SLC12A9, SLC24A5, SLC25A37, SLC25A39, SLC45A4, SMAP2, SPI1, STAT5B,
STAT6, STK40, STXBP2, TESC, TGFB1, THEMIS2, TLR9, TNFRSF10C, TRAPPC14, TREML2, TRIM10, TSPO2, TYRP1, UBXN6, UNC13D, VASP, VNN2, VSIR, WAS, WDTC1, XPO6, YPEL3, ZBP1, ZDHHC18, ZNF467
